Hematopoietic cell, Stomach
Mus musculus, CellMarker 2.0

Cell Ontology: CL:0000988
Papers: Single cell and genetic analyses reveal conserved populations and signaling mechanisms of gastrointestinal stromal niches. Nature communications 2020 (PMID 31953387)
Tissue: Stomach
Condition: normal

Marker genes (1):
- Ptprc (protein tyrosine phosphatase receptor type C): experiment (PMID 31953387)
